spermidine synthase activity
Canis lupus familiaris, Gene Ontology annotations

Catalysis of the reaction: S-adenosylmethioninamine + putrescine = 5'-methylthioadenosine + spermidine.

Identifier: GO:0004766
Parent terms: is a transferase activity, transferring alkyl or aryl (other than methyl) groups
Aspect: molecular function
Evidence codes: IBA biological aspect of ancestor; IEA electronic annotation

Genes annotated directly (1):
- SRM (spermidine synthase): enables, IEA; IBA
